GO term: cerebral cortex tangential migration
Species: Mus musculus
Database: Gene Ontology annotations
Description: The migration of cells in the cerebral cortex in which cells move orthogonally to the direction of radial migration and do not use radial glial cell processes as substrates for migration.
Identifier: GO:0021800
Parent terms: is a cerebral cortex cell migration
Child terms with annotated genes: substrate-dependent cerebral cortex tangential migration (3)
Aspect: biological process
Evidence codes: IMP mutant phenotype

Genes annotated directly (4):
- Reln (reelin): acts upstream of or within, IMP (occurs in cerebral cortex) PMID:16901480
- Fbxo45 (F-box protein 45): acts upstream of or within, IMP PMID:19398581
- Arx (aristaless related homeobox): acts upstream of or within, IMP (occurs in cerebral cortex ventricular layer; results in movement of CNS neuron (sensu Vertebrata)) PMID:17460091
- Lhx6 (LIM homeobox protein 6): acts upstream of or within, IMP (occurs in cerebral cortex; results in movement of GABAergic neuron) PMID:17376969

Further genes annotated to more specific terms (3):
- Slit2 (slit guidance ligand 2)
- Fgfr1 (fibroblast growth factor receptor 1)
- Robo1 (roundabout guidance receptor 1)
